Set: CEBPB_K562_hg19_2
Species: Homo sapiens
Database: Harmonizome dataset ENCODE Transcription Factor Binding Site Profiles
Set type: transcription factor binding site profile
Association: gene-transcription factor binding site profile associations by binding of transcription factor near transcription start site of gene in cell line
Measurement: transcription factor DNA-binding by ChIP-seq

Genes (1996):
MIR4757, MAP1LC3B2, KLRC3, SPEN-AS1, MTRNR2L2, CD58, NR4A3, PSMB1, EVI2B, TMEM63A, LOC286238, CNST, TBC1D17, SUMO1P1, RBM10, RSL24D1, ATP2B4, GTPBP2, DXO, SNORA22, FYN, GDF15, YPEL5, VMP1, PTENP1,
GTF2IRD2B, CDCA2, SLC22A23, DEFB1, RPS6KC1, HGSNAT, JPX, MCAM, GRIPAP1, SACM1L, ZNF14, AASDHPPT, CRBN, CEP57, CDC42EP1, MOCS3, KIAA0232, XRCC5, DDX39B, TARS1, TXNDC11, MIRLET7BHG, CDHR2, C15orf61, HNRNPA3,
ABCA8, ASB13, ST3GAL1, STXBP2, AARS1, SNORA48, PYCR1, SMAD7, LPGAT1, STAT3, LOC645513, SERPINB8, CTSD, DAP, EGOT, MRPL54, PMPCB, PPTC7, SMIM14, NEK7, TRMT112, LINC00239, GMCL1, MIR602, FAR1,
STAG3L3, MIR1206, ACTB, SEC63, TMEM183BP, ECPAS, HACD1, DEFB133, MIR4665, SRPK1, CFAP107, KPNA6, NR2F2, SNORD12B, GBP2, HEATR5B, ATP5MC2, KRT10-AS1, LUC7L2, SETD7, HDLBP, HSD17B11, CD80, DDX10, MIR146B,
TMEM33, ZNF816-ZNF321P, SEPTIN7P9, EIF2S3, MIR3193, COXFA4L2, CCNL2, TRMO, AAK1, TRIM56, ACAA2, IPO13, HJV, KNTC1, TMEM69, CBX4, NDUFA12, CTSC, TLR6, TERC, LILRA2, GPR62, H4C14, PRDM10, IGSF6,
BDP1, DNAJC11, DIRAS3, FOCAD, MASTL, LOC100129518, HMGN4, MAD2L1BP, F11R, CSDE1, PARP8, EIF5A2, RSRC2, FNTA, LRIF1, FADS1, BLTP2, MSRB1, PLSCR2, ACLY, PDS5A, TBL1X, KCNK1, PANK1, CEBPB,
SNORA67, SERPINB6, SGTA, MITF, FDXR, CBFA2T3, SLC7A11, LTBR, PCF11, STK40, FAM86EP, UBAC2, TTC22, CAMP, SLC23A1, TCF3, HNF1A-AS1, GPATCH11, CDKL4, SLC25A28, CFAP119, SRSF3, IL20RB, JPH2, AURKA,
TOR1AIP2, ZFP91, ANKRD42, DCUN1D5, MIR3190, DPH3, SLC35D1, STAG3L1, CHAC1, MIR3189, NOP14-AS1, RSRC1, KIF21A, LINC00240, YME1L1, DARS2, ZNF510, ZDHHC3, H2AC15, CEP20, CASP9, PHF8, TAF1D, NDUFA11, SLC27A4,
SEC62, UBE2F-SCLY, CSPP1, CHEK1, TRIM58, GRHL1, LOC286367, CLIC4, CDC50A, C4orf46, WASH5P, MKKS, TMEM184C, DDIAS, MED13L, RWDD1, UBQLN1, ANAPC7, RND1, TRIM33, UBE2J1, PUDP, BRIX1, SULT1A4, LRG1,
BLTP3A, RIC1, CXCL1, FBXO3, SKIC8, ZNF181, AIG1, SEPTIN2, PALMD, CEP44, ATP6V1G2, H1-0, POC1A, FMC1, CTR9, USP45, C1orf174, PPIAL4F, MARK3, RNF207, WDCP, TECR, IGFLR1, TMEM183A, MRPL51,
CANX, SLC9D1, FNBP4, STKLD1, FOXM1, WASHC5, MLKL, DHRS12, AGPS, H2BC11, APRT, GPATCH4, TRUB1, BZW2, TMEM170A, MIR4485, CFL1P1, H2BC15, RNF123, NSMCE2, TTC19, TNFRSF10B, VPS29, COQ5, TIMM10,
XBP1, SNX21, SLC9A1, PI4KAP2, ZFP69B, YIF1B, TOPORS, SPX, BTG1, TULP2, CLN6, PCSK4, CDC7, RPRD2, RPA3, LOC647323, KNL1, ABHD6, TXLNG, LPXN, RPL21, POLQ, MIR3648-1, SULT1A3, SLC20A2,
ADGRG5, CDADC1, SLC35A5, ZNF556, GPR108, TTYH2, GATA2, NCBP2, SNORA9, ELOF1, ZNF692, ZNF274, RGL3, ATG3, APBB2, ADGRG3, CCDC47, INCENP, PGM2L1, DCAF11, POLK, NFX1, SYCN, E4F1, SEPTIN6,
HMMR, AZI2, NSL1, E2F2, ADAM9, VPS50, BKGD, IL10RA, MIR4666A, CCDC159, RNF114, HSD17B7P2, PRKAR2B, BLVRB, TRMT10B, SLF2, ILRUN, B4GALT2, CASP14, NAB2, FAH, IQCB1, INTS9, COPS5, NIBAN1,
H2AC6, PRCP, CD274, RPL31, H3C12, RAB2A, MPV17, OR52A1, MTHFD1L, BTF3L4, HDIP1, GMEB2, C5AR1, PITHD1, PPARD, TRPM7, EAF2, RRBP1, SLTM, PRKAA1, ZNF22, EXOSC8, LMO2, UBLCP1, CYBRD1,
ARNT, ZMAT1, RTN3, AGTRAP, ZGRF1, HVCN1, UBE2L6, CPAP, PHGDH, RPL32, COQ2, SLC17A2, MYNN, NDFIP1, E2F6, PLEKHG2, PSMD12, WHAMM, SLC25A21, LMNB1, GPR153, STAU2, PHC3, UNC13D, UBE2D4,
HSD17B4, PARVG, ETV1, HK1, DMTF1, DNAAF3, LOC400548, TMBIM4, DLX4, SCARNA17, INKA2, CEBPZ, ALPK1, RDX, SUMO2, C18orf32, LOC100506730, LRRC71, HES4, NCEH1, SLC16A9, SIN3A, CETN2, ISL2, SNORD61,
DPY30, SSMEM1, CDT1, CASS4, ACSM4, SNAP29, H4C8, COTL1, C2CD2L, CTTN, DLD, TCF12, TRUB2, FUT3, RBM7, ARMC5, POLRMT, CLGN, FAM76B, HPS6, SULT1C2, SNAR-A10, BEST1, ATG7, PDSS1,
RNU4ATAC, MIR3687-1, RPL37, STAR, LIN37, H4C9, SLC39A13, MIR1908, LOC157273, PRDX6, MIR4262, H3C14, DDI2, SNORD12C, GTF2IRD2, IRAK4, BSN, CECR2, PTEN, TMEM14C, CALCOCO2, LOC148709, DRC3, NAA20, TRIM2,
MIR148B, PLD1, CENPH, PABPC1L, IRX5, TRAPPC11, ITGA5, USP36, RPN2, RBMX, ATXN1, BUD31, USP43, PSMD5, PTX3, PEF1, HSD17B6, MLH1, SOCS2, IWS1, CENPU, SLC25A36, AHI1-DT, IARS1, ZNF750,
PSEN1, SNAR-A9, CCDC126, AFG2B, HDAC11, MIR4257, PPP3CA, ZBTB10, MMACHC, LAMTOR4, FAM241A, ANKRD33, TICRR, PNN, NLRP12, HBZ, ARAP3, CDC42SE2, SF3A2, CEP162, POGZ, C9orf163, NSFL1C, PIGB, SKIDA1,
RNU11, SMYD2, GTF2H2, N4BP2L2, XYLB, IFNAR1, RNASE7, CATSPERD, EIF1, CALHM5, MIR130B, MMAB, CDC123, SPOCK2, EIF4A1, H2AZ1, PTPN7, FMO4, GTF2H2C_2, LOC100533997, TES, UBE2F, CDC42SE1, SNORD12, RP2,
RNF7, ARPC5L, EFHB, HIPK3, TM6SF1, PCBP1-AS1, DNAJC16, SRSF4, GPT2, OGFOD2, KMT5C, PCBP2, ANAPC13, IL6R, KRTAP2-4, PHPT1, LHX3, KCTD20, PACRG, MDS2, FAM234A, VBP1, NADK, ABCG1, ENTPD4,
IKZF1, SLC41A3, LINC01590, LOC100133050, PNP, TRMT11, FAM135A, ALKBH8, RFX2, CARD9, C1RL-AS1, SETD5, SPATC1L, MRPS15, COX6A1, ENO1, PRR13, GHITM, C8orf33, ENOSF1, RPS19BP1, TMEM150B, DUSP13B, FBXO31, TMUB2,
COMTD1, CTSS, UQCC5, TRAPPC6A, MOB2, DEPDC1B, NFIB, P2RX4, SURF4, H2BC26, IL18RAP, TNFRSF1A, MIR3191, PABPN1, SKA1, CD63, RPL19, DHCR7, CFLAR, GOLGA2, MST1P2, NDUFS7, KATNA1, C21orf91, TMEM268,
ISG20, NXF1, LOC100506023, H2AC25, CCDC171, ESYT1, ETFDH, APBA3, MIR181A2HG, TBC1D20, MDM4, POLD3, DCUN1D3, POLE3, PLRG1, SMG8, LYSMD1, NAA80, BCL6, ZNHIT2, LOC441242, COA5, RBM45, GDPGP1, ZNF276,
KDM3A, LARP7, SPATS1, GPAM, MIB2, TMX4, PMM1, KLF6, LCMT1, C1GALT1, CIB1, SLFN12L, MRPL18, CTH, THAP5, PSMB4, AP2A1, STAT1, MIR4741, OGT, ORC5, CABLES2, RBM3, MSN, POGLUT3,
CHMP4C, TSFM, RBM39, SLC11A2, MPZL1, DNAJB9, WBP4, KLLN, YARS1, PARP1, FOXD2, DNM1L, RPTOR, MEST, TMEM38B, HSPA9, ZACN, ANKRD11, GCHFR, PEX3, IL1B, ZNF638, GYPE, PALS1, TPT1,
SLC39A3, MCU, INTU, RPL13AP5, PP2D1, MRPL38, CCDC163, RANBP10, GOT1, COQ10B, VTRNA1-2, DPH5, PAFAH2, ALDH1L2, RPL23A, GADD45A, VAT1, NFIL3, ZNF414, FAM3A, OTUD5, TRAPPC5, CLDN12, WDR59, MED28,
PLAUR, SNORA84, ANP32B, P4HB, RAB3IP, ABCD3, CLN3, GIMAP4, CBS, MIR301B, NUSAP1, ADAR, RAB27A, DDX21, MIR548H2, TCEA1, LOC285847, PHLDB1, OSGIN2, MS4A3, CEP70, PTER, MAST2, LOC100506804, MATCAP1,
CLEC4C, COX7A2L, PNPLA8, PPP2R5C, IMPDH2, MDP1, SNAR-A7, PRKN, MIR759, ZNF280A, ABCA15P, NDUFB11, MIR3651, TNNC1, MIR933, USP3, KLHL15, DDX27, WDR74, HNRNPC, MIR548H4, CTCF, SLC2A4RG, MAGT1, MIR639,
CCDC18, SCARNA27, H2BC8, ECE2, SNUPN, DDX52, DOCK11, KLHL40, PUS7L, H2BC7, CXCL2, GM2A, FAM182B, TMCO6, NR4A2, MTRNR2L1, NDRG1, CD248, ELP3, ARHGAP11A, SPRED1, PHLPP1, JAGN1, MON1A, CISD1,
C1orf210, EIF4H, MC3R, SECISBP2, SUGP2, RAD9B, SLC25A33, GNB4, CXADR, SH3BP2, SMAD6, TATDN3, ACAP3, ANKRD13D, COX20, TMEM102, ARIH2OS, PUSL1, SSX7, VPS9D1, WASL, SREBF2, PA2G4P4, TCP1, ACTR2,
NRDC, FAM177A1, OS9, HNRNPH1, CXXC1, NUP98, PARD6B, C9orf43, PCNX4, PMS2P2, STK4, SSX5, SLC31A1, LOC145783, ZNF571, MIR3184, RPL23, FST, RALB, PAQR8, ENO1-AS1, MSL1, ZNF189, ODC1, IFT122,
SH2B3, LOC257396, RAC1, CAPS2, MRPL1, NAA25, ABT1, TM4SF19-DYNLT2B, TNFAIP8, ZNF718, MEIS1, GFPT1, PPIAL4D, RPS3A, RPL24, JMY, CORO7, HERPUD1, GSK3A, MXD1, SERPINF1, SLC45A4, CSTA, WDPCP, TSNAX-DISC1,
CAMKMT, CHCHD5, RAB5A, NDUFAF7, NUDT3, DDIT3, LOC100506844, FNTB, G3BP1, CRAT, SULT2A1, KIF5A, ODAD4, UBN2, SPATA31G1, SEC11A, ZNF394, SHMT2, MRPS11, MRPL46, ATP5IF1, LCP2, RAB34, PIP4P2, PDP2,
MIR4696, SESN2, PPP1R15A, TMEM135, SMIM13, TMEM222, CDIPT, BICDL3P, UBE4B, GGNBP2, DDX42, UBR4, TM4SF19, UGP2, SH3TC1, RABAC1, LOC100288069, WDR25, GDI2, S100A11, CNOT7, FBXO42, FAM86C1P, H2AC8, POLI,
FKBP15, FANCF, FUT5, OSCP1, TFE3, PRR5-ARHGAP8, ATF1, SNORD104, TNFRSF10A-DT, TCN1, ZFP91-CNTF, TTC28, DNM2, DBI, SLX4, GUSBP3, SEC16A, CCT5, SPI1, ORAI3, ACAT2, GABARAPL2, MMP19, ATL3, AASDH,
EBPL, OSBPL11, C19orf48P, MIR4754, H4C4, NSMCE3, ME2, TNFAIP6, SGO2, TXNDC9, MIR3939, KMT2E, DDX59, PGC, MYPOP, TMEM9, RALGAPA2, DUSP1, GLG1, FUT2BP, ESCO1, ZNF804B, PPP1R15B, DRC12, TRIM15,
NCAPD2, SWI5, ETV6, POU3F2, RHNO1, S100PBP, HAUS4, TMEM154, H3C4, STARD10, MAP1LC3B, EIF5A, RPS5, DCTN6, ARID4A, NIM1K, H2AC13, PEX13, BYSL, TLCD4-RWDD3, HSD17B7, URGCP, MIR4505, ATP2C1, CHAF1A,
HERPUD2, H2BC13, WBP2, ZNF460, GTF2H2B, SNORA21, AVPR2, LOC284648, BUD13, IPMK, ARID3A, HYAL3, MIB1, EEF2, MIR3928, CCND2, FCGR2C, FBXL13, CARS1, RPSA, MIR4706, CERT1, LMBR1L, FAM227B, SIAE,
MRPS30, DEPDC4, SLC25A11, ZNF575, SETD3, DGCR8, TIRAP, XRCC2, TMX1, TMEM114, H2AC11, ABHD13, MAB21L3, RPL26, ACER2, LOC100270746, SNAR-A6, GPAT3, OCEL1, MLLT11, PNLDC1, C11ORF48, TRIM38, PSMA3-AS1, ZSWIM7,
PLK3, WNT11, SERPINB9, LONP1, FN1, OIP5, ZMIZ2, TM2D2, RNU6ATAC, ESRRA, MYBPHL, PYCR2, LSM14A, KIAA1143, ARHGAP22, DGUOK, BHLHE40, INPP5B, ARMC6, PCYOX1, LIG4, HCG11, GPR85, TIMM13, LOC100128164,
ROCK2, ARID5B, SLC4A1AP, SCAF1, MIR663A, POLR3B, SETD4, INHBE, H3-4, GYPA, FANCE, ALG3, NUP35, ZC3HAV1, ARL15, BRD4, NDUFB9, SACK1A, UBAC2-AS1, COMMD9, PTP4A2, ADIPOR1, ANKRD45, SUMF2, RCC2,
REEP6, SNAR-A11, RPL9, HDAC5, APOM, LEPROTL1, PRDM10-DT, MKRN2, S100A13, CORO7-PAM16, FBXO32, SGPP1, PREPL, PPBPP2, GK5, FAM76A, SYNPO2, EXOC8, SARM1, KATNAL1, KDM6B, DYNC2H1, TCF25, DENND4A, IDH1,
NOL11, G0S2, PTP4A1, IFT57, FBP2, SDHAP2, CAMK2G, MVK, PRG2, H3C15, LRRC59, SEPHS2, RBM26, MYL6, MON1B, EBLN1, DROSHA, SLC22A15, ATAD1, CNOT12, MOSPD2, CDCP2, BLOC1S3, PRMT5, DDX20,
KIAA0408, EIF5B, ANP32A, CHST14, CRYGN, SFPQ, CCNG2, CD101, MELTF, DNAJB11, AGA, PRKAB1, MED1, BLM, ANLN, LINC00273, SLC39A14, TSNAX, LCLAT1, LOC100506746, KLHL24, RNF145, CALCRL, GBE1, RAD23B,
SERPINB1, CIRBP, ERI1, CYB5R4, TRMT44, APOLD1, EPM2AIP1, SNAR-A14, ULBP1, MAP3K12, BCAT1, CASC3, RNF185, DAGLB, WARS1, COPZ1, IFI16, CYCS, PLCB2, SLC6A9, TMEM267, NXPH3, C4orf33, SLC26A4, POLR2B,
MED30, CCDC82, TBC1D10A, LRIG2, SOAT1, MIR4253, TRIB1, ANXA2R, PRR7, TMEM87B, METTL14, RAB33B, ATF7, AFF1, RNF182, MAP1B, CLOCK, DDRGK1, MFSD2B, DHPS, ZBTB11, COQ4, ABHD1, TSEN15, CCNK,
TSPAN31, STMP1, SLC75A1, CEBPG, ZNF697, DNAAF5, ZNF548, KBTBD3, PAX6-AS1, CYP51A1, RIMBP3C, MGC16275, PAK1, CLPB, SNORA27, SCT, TRAPPC14, PROCA1, MEF2B, H2BC18, CREG1, RAB11FIP1, CAPZA1, KLHL7, RABGEF1,
TPD52L2, RPL13A, USP8, PDAP1, LYRM1, SLC33A1, MAK16, LOC653160, SEMA4C, ALG13, ANKMY2, MIR3671, SLC9B1, PPP2R5A, ABCF2, IL9, TBP, FAM53C, ALG8, NCOA4, IFNGR1, OSBPL5, DRAM1, PMS1, ARMC10,
FAM234B, ADAT2, RFX1, ZBTB24, ASCC3, EPB41, LMO4, TFCP2, MORN4, XRN2, FZD5, LONRF1, ZCCHC3, CEP63, MAEL, DHRS11, GUSBP2, PTRH2, VHL, U2SURP, MBD4, TBCCD1, SIGLEC9, WASF1, TMEM168,
MIR1281, PFN1, MGST3, ASB16-AS1, CITED1, APOBR, AATF, GRB10, CENPL, MAP3K8, MOCS2, TMED5, DOC2B, EPC1, LINC00200, SREK1, NFKBIL1, DUSP16, KCTD9, OXNAD1, MAP4, NBR2, USP47, SOD2, CNIH4,
STAMBP, CRNDE, PSMB5, ATP6V0A1, EXO1, GYPC, KLHL12, CLINT1, SH3GL1, MPG, OSBPL9, EMC9, UBB, TMEM14B, TCFL5, ACSS2, DLEU1, ZNF766, ZNF44, JUNB, H2AZ2, DCTN2, RPS27, MRC2, NUDT5,
CCDC90B, THRA, GADD45B, H2AC18, CHMP2A, MIF4GD, SLC5A6, BEND6, RPL21P28, TSNAXIP1, DKC1, ICAM4, YBX3, GALNT10, DMAC2, JRKL, CHD2, ALDOA, PTTG1IP, GORAB, UBE2I, STEAP4, CCDC9, FTL, TREML2,
OLMALINC, PPA1, SNRPF, LOC727710, LDLR, TFB2M, USP32, RAB5IF, KEAP1, MIR4767, HMGB2, PATL1, LOC644961, LOC153684, SLC43A2, PBLD, LOC286059, ERP29, PLAAT5, HPS4, NFKBIA, NDUFS4, RNF41, IGFBP4, NARF,
CDCA8, GPR180, DRC8, ARHGAP45, FGG, TLR7, FBXL18, PSME4, CTDP1, H4C15, CXCL8, IPCEF1, RDH11, PCGF1, DENND5A, VTN, RAB21, KDM6A, FXYD5, MIDEAS, OGA, OGDH, BRAF, LOC256880, BSN-DT,
ETF1, H2BC20P, GDPD1, ODF2, SP2, LOC100289361, SPRTN, SLC25A12, MRPL55, LYPLA1, CRYM, MROH8, FYTTD1, GPBP1L1, MLXIPL, ECI1, SSBP1, ACD, VAMP3, PCED1B, PRRG4, ZNF230, SYNGR1, PUS10, RNF40,
THRSP, PIP5K1A, STAT6, RHBDD2, IFIT1, ATP6V0E1, DNAJA3, ASB15, EXOC3L4, ZMYM4, RHPN1, USP1, TMEM167A, CHPT1, PPARGC1B, CATSPERZ, TSPO, RGS18, DEGS1, CSTF1, ZNF501, UBXN10, CCT4, MAGOH, ASS1,
PHF19, SCYL2, RNF149, ZBTB44, GABRA5, PEX16, SIT1, ABCB7, LIAS, GPX8, MKLN1, HBP1, TUBGCP3, LOC148413, TNPO2, RBM4, FLOT2, MIR1539, ZNF595, TUT4, GARS1, ARMC1, KIF20B, RARB, SLC49A3,
MATCAP2, CHSY1, RABIF, IL23A, NT5DC2, LRP2BP, TET1, LOC100130691, CRKL, GSR, SNAR-G2, RABEPK, ZKSCAN4, PXT1, MST1, ADAM28, UNC50, H2AC19, ERVMER34-1, GCH1, RUBCN, MAGEA10, ATG16L2, UNC93A, PSMB3,
TRIM25, LARS2, MIR638, ZNF22-AS1, MDC1, ASNSD1, ZNF555, MALAT1, SLC25A19, OIT3, SEH1L, ARMC12, CGB2, SNAPC5, RAD1, SMARCA2, UQCC3, XRCC4, PACRGL, DLX1, CDK4, CLCC1, INTS7, TNFSF13B, C5orf22,
SNORD42B, IPO9, NQO2, GYPB, PPOX, MORF4L2, CACNB1, EID1, NABP1, VMAC, ATF2, PAQR7, HSPBP1, ING4, OR52W1, PDCD4, UXS1, PNPT1, HACE1, JADE3, LYN, TTC14, EEF1AKMT1, HSPA8, TNIK,
CUL2, HAX1, TFAP4, CARS2, TRIP10, CIPC, ZNF706, ARHGAP25, FRYL, SYCP2L, CHCHD1, H2AC7, SLC40A1, MARS1, SLC38A2, MNT, SEPTIN7P2, PJA2, AKR1C1, RAN, SCNM1, RABGGTB, PARD6A, BTF3, LINC00471,
B3GAT3, RPS24, RPS6KB2, PGAP2, KIF18B, CDK17, TMEM205, OR1D4, MLC1, DTL, MIR4658, NSUN4, ZFAND3, KLHL30, SEC61G, ARIH2, WIPI1, CLCN3, HMG20A, PDK1, PPP6R1, TSPAN16, EIF4EBP2, CAMK2N2, FAF1,
TIMM44, GATD1, HNRNPF, ERLIN2, RBBP8, LOC100507564, PSMD3, SERPINC1, CCNB1IP1, PRDX4, MAP3K5, C1RL, MIR548D1, DLEU2, NUMB, PCDH12, NEAT1, CLUHP3, PLXNB1, AKTIP, PLEKHH3, COLGALT2, ADAM8, ACTN1, SENP7,
GALNT11, PTGER1, SLC7A6, RC3H2, DYSF, ADGRE3, NTMT1, RHOT1, MDH1, AKT1S1, LSM12, ENGASE, SDHAP1, PLEKHF2, LOC100287042, BST2, ATP5MC3, CMTM6, SPRY4, MIR142, COQ7, SNAR-A8, TDRG1, LOC100134868, H4C3,
NBR1, TMEM140, TMBIM1, ZFAS1, CDC42BPA, LARS1, FCGR2B, P2RY8, VPS37A, ATXN1L, MIR3692, LMBRD1, NR1H2, LOC388553, OR1D5, BLOC1S4, AHI1, TPK1, TBX19, SYNCRIP, MIR626, PLPP6, RBL1, ZMAT2, COX18,
COX8A, CRISP3, MIR760, ENPP3, DENND1B, BRCA1, SDHAF3, CHST10, HPGDS, RAB20, HNRNPU, DDIT4, ZNF395, PPIG, RIPK2, ADAT1, PLEKHJ1, TARBP2, AP1AR, PLTP, MIR4461, NARS1, SLC35A1, TOM1L2, TMEM116,
MIR423, RNASE2CP, TRPM6, ZBTB14, SNAR-A3, CYSTM1, SCLT1, NFE2L2, RHEB, CRPPA, EP300, SNX27, LINC00467, HDAC4, SLC17A5, HELZ2, SEC23A, KANSL1L, P4HTM, C4BPA, ADRM1, PRKRIP1, H1-2, SMIM11, RAB7A,
IRF2, C16orf95, FGF2, MRPS24, RRAS, OR52B6, DMBX1, MBD6, IPO11, ATP11A, ATRAID, TNFRSF10A, SPIN1, TRPS1, B4GALT1, RARA, ZNF767P, NSDHL, SUPT7L, SAT1, PHIP, ZNF221, SMARCAD1, ZNF641, PDLIM7,
TXNDC12, SNORA7A, ASNS, SULT2B1, COMMD3, SPPL2A, LRRC61, RHOQ, PGK1, CDKN2D, RB1CC1, DCTPP1, ZNF593, NCR3LG1, GTF2H2C, IMPA2, RWDD4, TSPOAP1, HAMP, BMS1P4, NECAP1, RBPJ, TRIAP1, PPIB, RBM26-AS1,
COMMD3-BMI1, POLG, BRD10, RNF167, ST7L, IL17RA, MTRNR2L8, MYO9A, FBXO48, HNRNPH3, MIR4707, BIN3, VPS4B, MRPL50, TFPI, ADSS2, CLASP2, KIF27, SLC1A4, NHP2, RNF44, TBC1D25, FBXO22, NCOA7, CD68,
CFAP418, COX7A2, FAXDC2, ASCL2, IER3, PPP3CA-DT, GATC, DTWD1, SNAR-A4, PTPN11, SLC7A1, RSRP1, ABHD11, RUNX3, VPS45, PTPN12, WDR7, TOR1A, GPATCH3, EXOSC7, H2BC4, NCOA5, KMT5A, DPM1, OAZ1,
TATDN1, FKBP9, C11orf71, XPOT, RAB9A, MTO1, APLF, AKAP9, ACOT13, SDE2, PTPA, NUDCD2, NUCB2, EIF2S2, CLDN10, PGD, FANCB, LOC100289230, NINJ1, C1orf52, SF3B5, ZNF83, IFITM2, SSX2IP, SH2B2,
MYG1, PPIF, MED20, CDC40, PRDX5, FNDC3B, DCUN1D2, SPA17, SLC67A1-AS, GOLT1A, SNORA50C, SLC25A4, PI4K2A, ZNF429, PLPPR3, ZNF711, SNHG15, C2orf76, MORC2, SFR1, ZFYVE28, MRPL15, NSRP1, HMBS, PIP4P1,
EEF1A1, MSRB2, LZTFL1, LONRF3, SNAR-A5, HINT1, MARCHF3, CCNQ, NUCB1, XRN1, HBS1L, SEL1L3, ZBTB34, TOMM5, ARF1, ADCY10, ABLIM2, CPSF6, NSUN5, ATPSCKMT, TRIB3, LINC03033, RPL34, AIRIM, LYRM7,
PRDM1, IRF2BP1, GGCT, FBXO8, AIM2, ZC3H12C, ZNFX1, SREBF1, HEXB, RSU1, PRPF38A, IL6, GLIPR1, PPBP, MTHFD2, SRRD, LINC00254, ERVFRD-1, GPX4, HINT3, HAL, NISCH, SPOP, ROCK1P1, PI4KA,
HOXB4, ZNF816, TRIM8, SPEN, TIGD2, TRIM7, KRCC1, EBP, DBP, KIF15, PCBP1, GREB1, EHD2, PRRG1, OR8G2P, CYP27B1, PLAC8L1, SMPDL3B, PHF21A, DUSP23, SARS1, TDP2, PEAK1, TWF2, SLC38A1,
EIF4A3, UBE2N, HIC2, UIMC1, RHPN1-AS1, PER1, ACOX3, CHTOP, HOXB9, TEX41, AGER, KRT34, IGF2BP1, ORC1, SDHAF1, CCNL1, UBE2V2, FAM86C2P, GALE, RAD21L1, TBC1D13
